GO0007259 jak stat cascade
Homo sapiens, miEAA, miRWalk GO mature

microRNAs (54):
- hsa-miR-92a-3p
- hsa-miR-24-3p
- hsa-miR-505-3p
- hsa-miR-125b-5p
- hsa-miR-221-3p
- hsa-miR-194-5p
- hsa-miR-590-3p
- hsa-miR-30b-5p
- hsa-miR-375-3p
- hsa-miR-93-5p
- hsa-miR-135a-5p
- hsa-miR-1-3p
- hsa-let-7e-5p
- hsa-miR-26a-5p
- hsa-miR-26b-5p
- hsa-miR-7-5p
- hsa-miR-122-5p
- hsa-miR-484
- hsa-miR-34a-5p
- hsa-miR-98-5p
- hsa-miR-222-3p
- hsa-miR-30c-5p
- hsa-miR-100-5p
- hsa-miR-1229-3p
- hsa-miR-20a-5p
- hsa-miR-23b-3p
- hsa-miR-203a-3p
- hsa-let-7i-5p
- hsa-miR-17-5p
- hsa-let-7b-5p
- hsa-miR-101-3p
- hsa-miR-145-5p
- hsa-miR-744-3p
- hsa-miR-20b-5p
- hsa-miR-125a-5p
- hsa-miR-324-5p
- hsa-miR-146a-5p
- hsa-miR-195-5p
- hsa-miR-106b-5p
- hsa-miR-335-5p
- hsa-miR-324-3p
- hsa-miR-124-3p
- hsa-miR-192-5p
- hsa-miR-93-3p
- hsa-miR-19a-3p
- hsa-miR-215-5p
- hsa-miR-19b-3p
- hsa-miR-21-5p
- hsa-miR-337-3p
- hsa-miR-615-3p
- hsa-miR-155-5p
- hsa-miR-99a-5p
- hsa-miR-424-5p
- hsa-miR-16-5p
